Organism: Mus musculus
Source: Gene Ontology annotations
Aspect: biological process
Further genes annotated only to more specific terms: 379
Evidence codes: IEA electronic annotation; ISO sequence orthology; ISS sequence or structural similarity

Genes annotated directly (3):
- Fut7 (fucosyltransferase 7): involved in, ISO
- Fut4 (fucosyltransferase 4): involved in, ISS; IEA; ISO
- Fut9 (fucosyltransferase 9): involved in, ISS; IEA; ISO

Genes annotated directly: involved in, IEA (11):
- Bcl6 (B cell leukemia/lymphoma 6)
- Jak2 (Janus kinase 2)
- Jak3 (Janus kinase 3)
- Skint1 (selection and upkeep of intraepithelial T cells 1)
- Skint2 (selection and upkeep of intraepithelial T cells 2)
- Skint3 (selection and upkeep of intraepithelial T cells 3)
- Skint5 (selection and upkeep of intraepithelial T cells 5)
- Skint6 (selection and upkeep of intraepithelial T cells 6)
- Skint7 (selection and upkeep of intraepithelial T cells 7)
- Skint8 (selection and upkeep of intraepithelial T cells 8)
- Tyk2 (tyrosine kinase 2)

GO term: regulation of leukocyte cell-cell adhesion
Any process that modulates the frequency, rate or extent of leukocyte cell-cell adhesion.
Identifier: GO:1903037
Synonyms: regulation of leukocyte adhesion; regulation of leukocyte cell adhesion
Parent terms: is a regulation of cell-cell adhesion
Regulates: regulates leukocyte cell-cell adhesion
Child terms with annotated genes: regulation of monocyte aggregation (3); negative regulation of leukocyte cell-cell adhesion (161); positive regulation of leukocyte cell-cell adhesion (281); regulation of leukocyte adhesion to vascular endothelial cell (38); regulation of thymocyte aggregation (1); regulation of neutrophil aggregation (1); regulation of T cell costimulation (5)
